# gastrocnemius (part 2 of 3)

Organism: Rattus norvegicus
Source: TISSUES (Jensen lab), experiments channel; confidence from 1 to 5
Aspect: BrendaTissueOBO

The largest and most superficial muscle of the calf of the leg arising by two heads from the condyles of the femur and attaching to a tendon that becomes part of the Achilles tendon.

Genes annotated directly: confidence 1, BodyMap, continued:
Cyba, Tyrobp, Coq10b, Zfp397, Sertad2, Ier3, Arhgdia, Utp11, Unc50, Ezh1, R3hdm4, Cdh13, Pxn, Acsl4, Jag2, Acss1, Sppl2a, Ets2, Pbx2, Creb3, Spata24, Fndc3a, Dop1a, Nap1l1, Rnf187,
Arf6, Ciroz, Tia1, Pdk1, Senp3, Eif1ad, Dctn4, Rbfox2, Ctdnep1, Slc23a2, LOC680227, Gskip, Gosr1, Nup62, Chd6, Uba2, Vps9d1, Dis3, Cnnm4, Agfg1, Nufip1, Mylip, Dtymk, Setd2, Tmem175,
Tmcc1, Nelfcd, Mycbp, Smap1, Aars1, Kyat1, Swi5, Crybg3, Ppp2cb, Med15, Ccdc93, Rps19bp1, Rcc2, Exosc1, Smim8, Qtman, Tet1, Cry2, Dhx15, Dda1, Magi1, Pigs, Rsrp1, Rapgef4, Samd4a,
Slc25a32, Nid1, Cc2d1b, Micu2, Thrb, Uqcc4, Zbtb14, Cst7, Gpat4, Brd1, Rprd1a, Ache, Agtrap, Chuk, Cdh5, Psme2, Prmt9, Pde4b, Setdb1, Rin2, Tnik, Zdhhc21, Pex16, Gba1, Rbm15,
Dock1, Tbl1x, Bcor, Dis3l, Hsdl1, Washc2c, Qki, Ppt2, Bnip3l, Myadml2, Tab1, Cep170, Sp100, Myh7b, Ipmk, Ptrh2, Grn, Poldip3, Srbd1, Tns1, Tmem143, Mtrex, Kansl1l, Atg7, Tinf2,
Mideas, Hnrnpul2, Aff4, Socs5, Rdm1, Synj2, Cib1, Coa7, Pls3, Ythdc2, Dnajc18, Ube2q1, Dnajb2, Yipf5, Mat2a, Rnf40, Wwtr1, Orc2, Nxf1, Eed, Gid8, Zbtb38, Mob2, Mlip, Itsn2,
Zcchc24, Ppp1r7, Ascc3, Dnajc8, Zdhhc3, Kdm3b, Dync1li1, Ehmt1, Ttyh2, Ppp5c, Tada2b, Hsd17b10, Cxxc5, Tmem41b, Tfdp1, Noc2l, Wdr33, LOC100911498, Rnaseh2a, Mllt11, Myo6, Rita1, Bcar1, Pds5b, Hemk2,
Gpatch2, Eml4, Eif4enif1, Snx33, Oard1, Aopep, Hexa, Cnot6l, Zc3h4, Scfd2, Zfp263, Akr7a2, Apc, Il18bp, Prdm2, Kmt5a, Lrrc47, Serp1, Ccna1, Lgi2, Fuca1, Phf23, Antxr1, Sord, Naa25,
Krr1, Mbd4, Dhx40, Rnf149, C10h17orf75, Dicer1, Pef1, Acsl5, Rtca, Fgfr1op2, Rpa1, Ralbp1, Chmp7, Taco1, Cdc23, Ank2, Ddx39a, U2af1l4, Bad, Mipep, Coa3, Cdh15, Cebpzos, Hrct1, Mccc1,
Mybbp1a, Arrdc4, Zfp189, Hnrnpd, Aldh9a1, Washc5, Mrpl38, Ggh, Dctpp1, Phlpp1, Klhl8, Fam216a, Ppil3, Lox, Baz1b, Blvrb, Tmem205, Exoc5, Sugp2, Rrp1, Dhx16, Fads2, Mmp15, Itm2c, Snrnp48,
Fgd5, Rab3il1, Cfh, Dtna, Ifrd1, Arl4a, Plxnb2, Cdc73, Plac9, Fxn, Reck, Mplkip, Dimt1, Ahcy, Emp2, Mipol1, Spryd4, Rpl31, Alpk2, Phospho2, Hscb, Zfp335, Pcbd2, Gpr157, Cyp20a1,
Prpf4b, Srgn, Slc15a4, Med6, Cep104, Fam174c, Ehd4, Dnajc9, Wdr5, Dguok, Tut7, Rflnb, Zfp317, Rbm7, Icmt, Tbl3, Rpl6-ps1, Tbc1d31, Smpdl3b, Mroh1, Cxcr4, Npc2, Tango6, Tcof1, Trappc11,
Acot2, Ap4b1, Entpd5, Plp1, Mfsd6, Tsc2, Cnpy2, Tmed9, Kmt2a, Rdh14, Mrps26, Rragc, Srsf11, Cox19, Zbtb11, Vegfb, Tmx3, Cflar, Agap3, Fam13b, Ccdc9b, Myog, Clpb, Mphosph6, Mrpl36,
Tmem185a, Zfp111, Supv3l1, Gucy1a2, Osbpl11, Camlg, Ssx2ip, Macir, Cd2bp2, Myg1, Bdp1, Atp6v0e2, Inka2, Tomm40l, Tp53, Flvcr1, Zfp958, Fads1, Dbt, Nos1, Dpysl2, Acad8, Nelfe, Pggt1b, Timm10,
Colec12, Tgoln2, Ptpn3, Ptprm, Pacsin2, Ctdspl2, Eri3, Nicn1, Axl, Smg7, Atp6v1b2, Mettl17, Zfp326, Mterf1, Rbm45, Atraid, Rab3ip, Wbp2, Smpd1, Mcee, Pgm5, Dennd5a, Ireb2, Acad11, Safb2,
Rnf31, Ap3d1, Rcbtb2, Cytl1, Tiparp, Mlycd, Grwd1, Babam1, Ppargc1a, Clp1, Tmem127, Afdn, Herc2, Fuca2, Llph, Trim8, Lrrk2, St7l, Ftsj1, Uxt, Bag3, Ccni, Ddost, Pdgfb, Ubap2l,
Rnpep, Ergic1, Hacd3, Coq5, Kiaa0319l, A0A0G2K5H6_RAT, Nr1d1, Pdcd11, Tshz1, Cipc, Ggta1, Helz, Golim4, Armh3, Ftl1, Commd10, Apool, Kpna5, Tmem258b, Ubr1, Sobp, Tent2, Tp53bp2, Rab3gap2, Vkorc1,
Pin4, Slirp, Tmx4, Mindy3, Scrib, Ric1, Rfc4, Hectd3, Chmp2b, Nars1, Ifi27l2a, Zfp422, Adgre1, Armcx3, Ermard, F7F9J5_RAT, Oxsr1, Tex2, Atp1b2, Scpep1, Clcn7, Polr3d, Rab8b, Noa1, Fdx2,
Vtn, Zfp444, Mpdu1, Snw1, Kyat3, Dido1, Ppp2r2a, Rbsn, Kank1, Lims2, Zfyve16, Zng1a, Usp22, Svip, Gpx4, Fitm2, Mrps12, Spag7, Spcs3, Ulk2, Boc, Tmem243, U2surp, Myod1, Klhl20,
C4b, Psmg3, Ppfibp2, Zfp105, Dym, Gca, Trappc8, Lsp1, Uap1, Mid1ip1, Gsr, Immp1l, Rgl2, Far1, Cndp2, Pld3, Pid1, Bet1l, Cyb5b, Trappc3, Rbbp6, Lhfpl6, Cox8a, C13h1orf21, Ldaf1,
Fhip1a, Fam78a, Ngdn, Cisd2, Mpnd, Snupn, Resf1, Stag1, Cpsf6, Nacc1, Pet100, Bcam, Tbc1d2b, Trpt1, Cdipt, Eya3, Tmem223, Mal, Acsl3, Tbk1, Snx27, Anapc1, M0RCB1_RAT, Dmrt2, Phc2,
Prkacb, Krcc1, Dcaf5, Cd4, Bag2, Mrpl37, Ganab, Oser1, LOC102546572, Pik3c3, Uqcc3, Ints4, Pip5k1c, Gpalpp1, Esm1, Ca2, Gimap9, Polr2f, Cnn3, Zfp652, Dnm2, Zzz3, Cd36, Sec23ip, C11h3orf38,
LOC499219, Tdg, Gfus, Zcchc7, Cep85l, Ddi2, Crim1, Kcnj2, Srr, Mafg, Gba2, Gbp1, Klhl22, Uggt1, Ift46, Dhrs3, Zfp867, Leo1, Ttc4, Rcn2, Crp, Cyb5r4, Dgat1, Zmynd19, Stk38,
Copz2, Alox5ap, Daam1, Matr3, Plekhf1, Rbp4, Hdgfl2, Rasa1, Larp7, Rnf6, Pdrg1, Ampd3, Hprt1, Nif3l1, Adprm, Sgms1, Gak, Zdhhc20, Trappc2l, Get3, Nr2f2, Zbtb44, Nudt21, Mtrr, Traf7,
Dnajc30, Arl6ip6, Pdgfrl, Rrn3, Nhlrc2, Utp15, Fbxo8, P3h3, Tsn, Lamtor3, Mrc2, Akr1c19, Bmp1, Prss23, Bbln, Akap10, C18h18orf32, Arhgef7, Ptgfrn, Add3, Rpap2, Mzt2, ENSRNOP00000067503, Ncln, Pofut2,
Trappc9, Zfp394, Hopx, Fap, Strip1, Spg7, Kdsr, Eif2ak1, Iqcb1, Vars1, RT1-A, Denr, Nudcd1, Erp44, Rfesd, Tmem184b, Arap1, Znhit3, Tbc1d13, Terf2ip, Eral1, As3mt, Exoc8, Fbh1, Ccdc152,
Kbtbd3, Tysnd1, Trmt2a, Nfe2l3, Repin1, Krit1, Cdc42bpb, Fbxw2, Xab2, Commd8, Mrps30, Bmpr1b, Tmcc3, Vamp7, Ntmt1, Isca2, Ankrd52, Srpk1, Klhl30, Limch1, Lztr1, Stag2, Med31, Irf9, Psmg4,
Med29, Plekha2, Tex264, Col14a1, Mrpl4, Rcn1, Rnf123, Otud5, Bcl10, Vwa7, Derl1, Gnb2, Naga, Spata7, Etl4, Asmtl, Nae1, Aox1, Zfp949, Lzts2, Sec22b, Folr2, Atp6v1c1, Kdm4c, Opa3,
Nucb1, Lrp1, Clec10a, Sec14l1, Mios, Cep57, Afap1l1, Cops7b, Sh3rf2, Nubp2, Gpd2, Dnajc25, Snx19, Vhl, Aldh16a1, Ccn1, Rnf185, Hpf1, Arid1b, Rn50_1_2682.1, Dnajc5, Tceanc2, Dnajc4, Synpo, Marchf8,
Lancl1, Slc25a30, Scaf8, Bri3, Khnyn, Tpp1, Sort1, Tpgs1, Asb14, Stau1, Pcbp4, Pdlim1, Tsg101, U2af1, Psmc3ip, Tubb6, Ets1, Rmdn3, Ift140, Gstk1, Pfn2, Armc1, Rprd1b, Syvn1, Prkrip1,
Tfeb, Tp53inp1, Mapkap1, Hnrnpa1, Pyroxd1, Kat8, Tmem60, Fer, Mier3, Sel1l3, Pex11b, Msl1, Trim30c, Polg, Cpne3, Pex10, Nopchap1, Akap12, Srrm1, Rpp14, Arl5b, Tcp11l2, Med12, Ssbp4, Retreg2,
Vps41, Ddit3, Slx9, Dok5, Fars2, Ifitm2, Aen, Pdpk1, Atp11a, Spsb3, Tnfaip1, Ppil1, Gmpr2, Otud7b, Gucd1, Psmd5, Polr2b, Csnk2a2, Actn4, Cmtr1, Zc3hav1, Fundc1, Frs2, Col5a2, Npepps,
Atg10, Katnbl1, Rab29, Rab40b, Trappc4, Atg4b, Slc9a6, Zbtb5, Trabd, Xpo6, Rpl31l4, Gtf2h1, Cd320, D3ZQ01_RAT, Eif4g1, Sgpp1, Pde2a, Dhx8, Map3k11, Asah1, Sec24b, Cr1l, Ppid, Neurl4, Srpk2,
D4ACK9_RAT, M0R6I1_RAT, Tbc1d9b, Becn1, Aebp2, Lrrc8a, Dnajc27, Bud23, Dennd6a, Fbxl20, Cdon, Clk4, Lonp2, Ube2o, Alg11, Gimap4, Ctbp2, Eloc, Mbd1, Ppp4r3b, Cacfd1, Emc6, Taok2, Ddx10, Mtif3,
Nfat5, Pskh1, Chmp4bl1, Tom1, Atad3a, Cdc42se2, Rnpepl1, Suds3, Jmjd6, Prr14l, Ecrg4, Sephs1, Adgrb2, Gcn1, Lrp6, Junb, Vps50, Rufy3, Jade1, Hgs, Slc6a6, Vps37b, Cnn2, Arid4a, Fahd2a,
Prickle3, Rnf139, Apod, Kin, Slc7a6, Tyw1, Ocel1, Fbxo22, Pdlim4, Strn4, Tex10, Igip, Slmap, Cpsf7, Mrps22, Qrsl1, Retsat, Ecm1, Pin1, Sbf1, Ccdc117, Gfm2, Ythdc1, Smad2, Ccnq,
Mis12, Galnt17, Sergef, Dnajc24, Eps15l1, Ercc6l2, Hm13, Ap2a1, D2hgdh, Desi2, Ppic, Thumpd1, Cspg4b, Il11ra1, Ap3m1, Neo1, Lars2, Ndufaf4, Atxn10, Olfml2b, Glg1, Nol10, Stk25, Irs1, Nmd3,
Ercc8, Snap29, Gphra, Nup35, Nfx1, Commd1, Tmem165, Clic1, F1M5V3_RAT, Mus81, Med13l, Nudt13, Cep120, Arglu1, Ube2j2, Ptar1, Setd4, Slc30a7, Dhx9, Spast, Dctn5, Ccdc126, Tmem115, Tjap1, Prkra,
Mvp, Smad5, Slc25a39, Sec62, Rsrc2, Acin1, Myo1d, St6galnac4, Wdfy2, Vps26a, Vps26b, Xpo7, Mettl5, Elp6, Nedd9, Ptcd1, Tmed1, Ip6k3, Tnks, Prr13, Paxbp1, Olfml2a, Foxj2, Foxp1, Cuedc1,
Efr3a, Ptov1, Grb2, Acvr1b, Dynlt1, Coasy, Kmt2e, Tnk2, Gramd1a, Usp36, Aptx, Acap2, Adgrl4, Ar, Znf768, Gpatch11, Asb15, Sash1, Gstz1, Dennd2c, Lrig2, Lpar6, Lmtk2, Sos2, Znhit6,
Parp10, Col11a2, Tie1, Tti2, Taf13, Umps, Rbbp5, Ctnnal1, Tgds, Htatsf1, St3gal5, Hexim1, Endog, Zfp18, Pa2g4, Osgepl1, Nrf1, Col4a5, Tbc1d1, Chrne, Tmem94, Lyrm1, Abhd13, Por, Jpt1,
Tars3, Tra2a, Hmgn1, Snx9, Flnb, Slco2b1, Gigyf1, Skil, Ndfip2, Herc3, Crlf1, Cdkn1b, Neurl1, Hsph1, Wdr41, Wdr3, Adamtsl5, Ppm1j, Polr1d, Satb1, R3hcc1, Stx12, Rab14, Lsm7, Cxcl9,
Zfp777, Dtx3l, Pank1, Eny2, Rbm34, Fhl5, Txndc9, Scyl1, Sf3b3, Mrpl57, Spa17, Mzt1, Sesn3, Bms1, Rabgap1, Ctps2, Anp32e, Dpy19l1, Mesd, Gga1, Secisbp2, Nt5dc3, Hagh, Prkaa1, Zfp641,
Serf1, L2hgdh, Tmod3, Rbm22, Plod1, Cyth3, Mrpl49, Edc4, Las1l, Shisa5, Fstl1, S100pbp, Xrn2, Tmem33, Zfp799, Pik3r4, Erc1, D3ZPL5_RAT, Fubp1, Chmp4b, AY172581.16, Mrps25, Kdm2a, Echdc3, Col4a2,
Stom, Kcnj12, Socs4, Dhx38, Stk40, Wdr18, Slc41a1, Myo9a, Ndufaf1, Mfap5, Pttg1ip, Fn3k, C5h1orf122, Ptprg, Vps16, Spry1, Zfp358, Zfp386, C13h1orf53, Naa20, Tomm70, Nop58, Neu2, Col4a4, Ppp1r12a,
Rnf5, Ppox, Setbp1, Ankrd1, Usp28, Leng8, Clcn4, Ing5, Cdc42ep3, Ndufaf7, Tmem176a, Insig2, Sirt3, Hmgxb3, Gcdh, Pgam1, Surf6, Ino80c, C9h2orf69, Zmat2, Aspscr1, Sf3a1, Nup88, Nmt2, Nsmce2,
C7h8orf33, Rnaset2, Erlin2, Rgp1, Ces1d, Calhm5, Golgb1, Exosc10, Plekha1, Nacc2, Oaf, Sfxn3, Ankrd39, Zfp46, Tab2, Gmfb, Bcat2, Tango2, Dus3l, Mrtfa, Tbck, Q7TP85_RAT, Dync1i2, Chodl, Fkbp5,
Lamtor5, Scp2, Dpcd, Atg2b, Timm8b, Alkbh5, Zfp68, Fgf13, Adk, S100a13, Barx2, Rbm17, B3gat3, Trps1, Copg1, Vps35l, Cars1, Ubr7, Slc25a25, Dcun1d1, Hmbs, Hspa2, Xpo5, Grk5, Fkbpl,
Cavin2, Atg5, Mrpl34, Prpf38b, Tns2, Eif4ebp1, Ncbp3, Mknk1, Tor1aip1, Tm4sf1, Phaf1, Sfmbt1, Mrpl9, Ctnnbl1, Idua, Eif4e2, Spry2, C9orf72, D3ZI75_RAT, Rffl, Trappc6b, Ift52, Mcfd2, Tom1l2, Cited4,
F1LXX7_RAT, Scarb1, Spata9, Smim15, Gart, Cybc1, C3h9orf78, Srek1ip1, Map2k5, Thoc5, Ppfibp1, Ifi35, Fech, Tslig2, Arhgap1, Tnp2, Slk, Trmt112, Kank2, Ube4a, Copa, Mgst1, Mysm1, Stx18, Capn7,
Abt1, Zmpste24, Cfap70, Parg, Tsnax, Adh4, LOC498414, Plp2, Ankrd46, Esf1, Rlig1, Nxn, Zfp260, Sorbs2, Elp1, Dhrs7l1, Tob2, St3gal3, Abcc5, Kansl3, Zbtb35, Dhx30, Nup107, Slc28a2, Trappc12,
Zbtb4, Supt5h, Kdm2b, Rwdd4, Cyb5r3, Synj1, Zfp772, Polr1c, Parp1, Rxrb, Capn1, Fgl2, Mlh3, Tlr3, F7EUP0_RAT, C2h1orf52, Sft2d1, Wee1, Patl1, Wwc3, Adpgk, Mn1, Angptl2, Cyld, Washc4,
Tmem132a, Rcn3, Heatr5a, Ccnt2, Fzd9, Cnot2, Spart, Ciao3, Lbx1, Sh3pxd2a, Smn1, Trak1, Map3k10, Bod1, Tada2a, Phf3, Mcoln1, Ppcs, Zdhhc17, RGD1311745, Prex2, Trmt1, Rab31, Ankrd13c, Limd1,
Anapc10, Lgr4, Xrcc1, LOC100911841, Jmjd8, Tmem50b, Vwf, St6gal1, Phf2, Zfp800, LOC679894, Nudt14, Cpe, Mfap1a, Fndc1, Cuta, Mtx1, Mtfp1, Efemp2, Cacul1, Shld1, Csnk1d, Scnm1, Myorg, Lpar1,
Trim16, Hyal2, Rad50, Man1b1, Rnf19a, Akap8, Med14, Carm1, Arl8a, Commd6, Rnasek, Armc8, Zfp952, Insr, Xpo4, Gnai3, Srsf6, Atxn2l, Zfp612, Mrps14, Mynn, Ccdc25, Scyl2, Fip1l1, Sh3bgrl3,
Setdb2, Bphl, Lrig1, Lrrc59, Pdap1, Tnrc6c, Abhd14b, Gsk3a, Stk4, Zbed4, Crls1, Paox, C1galt1c1, Shoc2, Gypc, Chkb, Fkrp, Chpf2, Ube4b, Cyfip1, Psd3, Rnf217, Ninj1, Snrpc, Rdh13,
Tomm40, Fbxo9, Angel2, Fbln2, Coa4, Cd55, Gpn3, Zfp639, Kdelr3, Mri1, Zhx1, Nubp1, Usp53, Alkbh1, Ahctf1, Tbc1d19, Pogk, Hsf2, Nr2c2, Slc33a1, Araf, Ppp4r3a, Ogfrl1, Peli1, N4bp1,
Snx18, Pigf, Ppie, Gfpt1, Mcts1, Pdcd6, Alg10, Med10, Fam149b1, Tpmt, Cyp27a1, Smim12, Trip11, Hyal1, Iars2, Cnih1, Mrps18b, Ddx42, Adam15, Scaf11, Rpl28, Pomgnt1, Fgf7, Pde7b, Sec11c,
Slc3a2, Dusp6, Zfp133, Htra1, Hs6st1, Lbh, Csnk1e, Stx7, Mta2, Dhrs11, Pitpnc1, Champ1, Vbp1, Tspan31, Wdr70, Cdk5rap1, Shmt2, C18h5orf63, Cbfa2t2, Mtrf1l, Scai, Nudt6, Gnb5, Ythdf1, RT1-CE16,
Shc1, Smarca5, Comt, Prrx1, Irf1, Ift38, Sclt1, Zcchc17, Cilp2, Thtpa, Trim21, Ankib1, Nherf2, Sap18, Ttc14, Mrrf, Stambp, Ccng2, Zbtb43, Rufy1, Egflam, Sgtb, Bop1, Epm2aip1, Oplah,
Tmem170b, Cog4, Gbp2, Nadk, Hs3st1, Phf8, Mrps27, Ehd3, Fastkd2, Ints13, Rapgef1, Ccdc66, Skic2, Hexim2, Mtmr10, Trappc10, Prkca, Zfp870, Ccdc174, E2f4, Zfp3, Chmp1a, Fli1, Pmm1, Stat5a,
Gas7, Cers2, Fmc1, Rps6kb2, Rela, Cpeb2, Dpy19l4, Dpm2, Slc43a2, Fdps, Arf2, Thoc7, Nup85, Snx17, Pgm2l1, Prss46, Emsy, Pou2f1, Sorbs3, Fsaf1, Zc2hc1c, Galm, Tmem43, Cadm3, Adss2,
Ip6k1, Map3k12, Fdft1, Shb, Zfp532, Tnp1, Stk11, Slc38a1, Mxra8, Csgalnact2, Apmap, M0R927_RAT, Ggact, Zdhhc16, Virma, Smad1, Tnrc6b, Xpr1, Rint1, Tax1bp3, St3gal2, Furin, Chtf8, Tpp2, Arfgef1,
Zbtb41, Apol3l1, Cbx7, Gadd45g, Arpc1b, Rad21, Nub1, Dapk1, Bccip, Clcn3, Pank3, Rapsn, Mitf, Tfdp2, Frat2, Rnf25, Zfp213, Gnptg, Fras1, Trim33, Lrrc42, Tmem47, Esrrg, Nucleolin, Notch3,
Aebp1, Sptssa, St6galnac6, Tor1b, Tox4, Tbce, Eif2b3, Zfp180, Igfbp4, Ccnh, Abcc4, Fam53a, Vps13c, Rabgap1l, Hif1an, Rbm33, Cped1, Snx7, Plcb4, Loxl2, Aldh7a1, Nrbp1, Lrp4, Riok3, Mterf4,
Rap2c, Nit2, Cnih4, Smurf2, Rpain, Trmt1l, LOC100361645, Prmt3, Ring1, Abhd12, Orc4, Arfip2, Bpnt1, Fig4, Gpatch1, Mrps16, Dph5, Pikfyve, Pisd, Hccs, Yaf2, Avl9, Aqp7, Mettl16, Zc3h18,
Dbp, Wbp1l, Pop5, Fbxl4, Glce, Rexo2, Lysmd2, Hddc2, Usp32, Rex1bd, Mapt, Rcor3, Zer1, Tmtc3, Paics, Supt6h, Dpt, Elf2, Ndrg3, Lin37, Otud6b, Col16a1, S100a1, Ddx39b, Arhgef1,
Ncdn, Ube2f, Smoc2, Pim3, Sumf1, Rpa2, Abi3bp, B4galt3, Mgmt, Mrpl41, Snurf-ps2, Farsa, Sun1, Slc35a4, Prrc2b, Pik3r3, Cby1, Steap4, Scd2, Arfgap1, Smim26, Dhx35, Plekhh3, Manea, U2af2,
Ttc19, Chchd2l2, Rn50_X_1141.3, Rhot1, Rab4a, Arpc3, Mpv17, Map3k4, Ncoa5, Pam, C2cd5, Rab3gap1, Ralgapa2, Cdc26, Hdhd3, Zfp715, Psmd9, Aqr, Pelp1, Iws1, Rmnd1, Tcirg1, Srp19, Topbp1, Trit1,
Kcnb1, Cpsf4, Ikzf2, Bicd2, Dgcr8, Mvb12b, Gucy1b1, Pak2, Med19, Zfp280c, Mlxip, Dtd1, Slc25a44, Ing4, Rgs10, Ulk1, AY172581.12, Dnajc3, Setd5, Steep1, Cdk11b, Bbip1, Sestd1, Rassf1, Znrd2,
Glrx5, Pdia3, Pithd1, Klc4, Fdx1, Zfand1, Pc, Pgam5, Cfap36, Pik3c2b, Trappc6a, Cenatac, Qdpr, Trim23, Parp3, Scoc, Elk1, Mkrn2, Zhx3, Ormdl2, Anapc16, Cnksr1, Cggbp1, Ehbp1, Epb41l2,
Rpl37, Mcm3ap, Eng, Cald1, LOC499136, Zfp787, Atf6, Rmp24, Aldh3a2, Mga, Brap, Cecr2, Mylk, Cwf19l2, Esam, Gtf2h5, Pdgfra, Kctd15, Tmem259, Garre1, Kctd20, Hars2, Tmem9b, Vmp1, Prdm4,
Mcat, Fem1b, Erap1, Tcea1, Tacc1, Rasa3, Npat, Odr4, Hat1, Mrps34, Supt7l, Ehd1, Crot, Arl4d, Ntmt2, Gle1, Pdss2, Cimip2a, Dera, Arhgef6, Ermp1, Tdrd3, Dab2, Kiaa0930, Lsm14a,
Cnot7, Npr2, Zcchc14, Podxl, Fam8a1, Eftud2, Cfp, Ttc32, Brd3, Pnpt1, Cnot12, Tbcc, Q6TXI4_RAT, Atg4d, Adi1, Arid1a, Sin3a, Lmbrd1, Maged1, Srsf4, Ramp1, Camk2g, Gtpbp8, Suox, Nab1,
Sdhaf3, Msh3, St3gal4, Slc49a4, Ddx28, Ggnbp2, Anapc13, Tpr, Id1, Zc3h7a, Smarca2, Gns, Gnptab, Cep15, Morc2, Pomk, Acot9, Nudt15, Tgm2, Aggf1, Tram1, Smtn, Lamb1, Mcur1, Mx2,
Abca1, Cdk13, Asb16, Creg1, Tm9sf4, C1d, Flrt2, Alad, Tmem214, Psen1, Rbm27, Wbp4, Myo9b, Clec3b, Kcna7, Ube2j1, Mapre3, Ubxn7, Rbms2, Slc35b1, Atmin-ps2, Tsr1, Zbtb17, Efnb2, Lrrc3b,
Txnrd2, Mmgt1, M0RCJ6_RAT, Kdm1a, Ankrd12, Ccdc12, Phf14, Dvl2, Asb10, Selenon, Gdap2, Acaa1a, Plin5, Dhcr24, Rhot2, Creb1, Eif5b, Rnps1, Ccser2, Pwwp3a, Srp9, Trim44, Ro60, Agpat2, Snrk,
LOC100911110, Srsf10, Gna13, Sec11a, Alg3, Impact, Mbd2, Wdr43, Phc3, Btbd3, Pals2, Rrad, Pxmp2, Gpank1, Nf1, Pde8a, Abi1, Upf1, Vps39, Q6QI84_RAT, Tspan2, Uhrf2, Mak16, Rps6kb1, Msh2,
Foxn3, Trim24, Cilp, Dennd4b, Mex3c, Rpia, Upf2, Cd82, Nmnat1, Stxbp3, Ino80d, Lum, Prrc1, Prob1, Cxcl12, Tmem97, Slc39a3, Prkag3, Aldh1l1, Ftsj3, Lrch3, Mtmr14, RT1-CE7, Ncoa1, RT1-Ba,
Snapc3, Btg2, Spcs2, Ppp2r2d, Kdr, Reep1, Zfp775, Rwdd1, Gpihbp1, Gapvd1, Naa30, F1LVL9_RAT, Dkk2, Fastk, Ston2, Cog2, Ndufs5-ps2, Strap, Bcl2l13, Mavs, Crebrf, Parp8, Klhl38, Krtcap2, Dnajb11,
Minpp1, Ints14, Clk2, Als2, Ctsk, Ppm1f, Ebf1, Stmp1, Cdk2ap2, Atp2b1, Tusc2, Brd10, Ptpn12, Lysmd1, Kdm4a, Dock9, Ifrd2, Fastkd3, H6pd, Lrrc57, Rangap1, Mbip, Uimc1, Pura, Eda2r,
Camk1, Nhlrc1, Hif1a, Dnajc19, Amn1, Ncoa3, Slit3, Fam133b, Gabpb2, Luc7l3, Tmem179b, Adgre5, Kpnb1, Plin2, Alpk1, Ndufaf3, Adcy9, Ipo9, Gnl3, Ppil2, Crip2, Cars2, Sned1, Stx4, Sema4d,
Pkd1, Mrpl44, Bhlhe41, Tmem69, Gpatch8, Cnot9, Prpf38a, Dbr1, Tmem123, Ppdpf, Gnaq, Zfp512, Prmt5, St3gal6, LOC102548541, Ddx52, Rhoc, Btf3l4, Rgs4, Pgrmc2, Ctsz, Rock1, Lysmd4, Dmtf1, Aldh5a1,
Ggct, Coro1c, Dapk2, Zbtb6, Vamp8, Srsf3, Tfip11, Speg, Setd3, Epm2a, Ccnd3, Rpl35a, Plbd2, Ciz1, Ppara, Trim47, Rassf8, Trub2, Idh1, Stat6, Aak1, Uros, Syngr1, Pds5a, Flot2,
Aoc3, Pdxdc1, Irf3, Hsf1, Abhd5, Rpl24l1, Stx6, Stau2, Eea1, Ppil4, F7FDC8_RAT, Tead4, Stat1, Prpf39, Pnp, Iqgap1, Gstm2, Plin3, Nup155, Msantd3, Dis3l2, Cd200, Enah, Ganc, Pih1d1,
Ntaq1, Rida, Eeig2, Prm1, H4f3, Desi1, Tigd2, C12h12orf43, Sod3, Acbd5, Ppp4r2, Yif1a, Zfp496, Dhrs7b, Dhx29, Rnf8, Mrpl32, Kdelr2, Plekhb1, Usp3, Sec31a, Yipf3, Zdhhc7, Rpf2, Tbc1d22a,
Ogfr, Slc4a4, Abcd2, Prxl2c, Cpa3, Spcs1, Poglut1, Crebzf, Zfp638, Dnajb9, Rlf, Erlin1, Rab8a, Magoh, Ppp2r5e, Mamdc2, Klhl11, Slbp, Polr1b, Farp1, Ifi44, Arl5a, Gtf2a1, Emc1, Hk1,
Cstb, Timm9, Ptpn2, Notch2, Smurf1, Rrbp1, Gsta6, Dtwd1, Zmynd11, Adam33, Vps72, Nudt22, Lancl2, Daglb, Itpr1, Acad10, Sema7a, Abcb8, Taf5l1, Zfp113, Pf4, Arhgef12, Skap2, Abhd18, Klf15,
Col5a3, Ammecr1l, Kidins220, Chd8, Rbm25l1, Eya4, Cygb, Med27, Neurl2, LOC102547287, Wfs1, Rbck1, Mlx, Ube2a, Hnrnpl, Btbd2, Dpagt1, Dennd5b, Rtf1, Ankhd1, Pdss1, Nup210, Trip4, Acsf3, Polr1a,
Cog6, Myo10, Rmi1, Ddx18, Arhgap20, Use1, Ddx56, Serpinb1a, Zfx, Isoc2b, Sike1, Lrp5, Rnase13, Phkg2, Tmem19, Pnn, Ptprj, Bsdc1, Flt1, Postn, Ext1, Bptf, Zfp672, Rilp, Csf1,
Dnajc14, Dpf2, Enpp2, Hsd17b11, Gmppa, Large1, Lpcat3, Fam161b, Commd7, Rusc2, Tgfbr2, Ap4s1, Dnlz, Prkdc, Kdm3a, Klf6, Fkbp14, Sacs, Kif13b, Akap13, Kctd10, Med24, Sharpin, Lgmn, Mrpl46,
Stard10, Kiaa0232, Dusp29, Usp2, Tmem39a, Ext2, Abhd4, Pon3, Stxbp5, Stxbp6, Zfp667, Suco, Acbd3, Ift27, Aars2, Sdhaf4, Phf21a, Dgat2, Sema6d, Crtc3, Mapre1, Ncoa2, Tm9sf1, Slc25a5, Tollip,
Clptm1, Arhgap35, Bloc1s2, A0A1W2Q6M9_RAT, Sirt5, Ocrl, Commd4, Usp1, Stt3b, Insig1, Ids, Rev1, Atp6v0e1, Zeb1, Bfar, Ndufaf5, Tmed3, Amotl2, Hdac5, Inmt, Wdr24, Dap, Bcl2l2, Sertad1, Abraxas2,
Dcaf10, Stx5, Twsg1, Hdip1, Prcc, Nfatc1, Gpkow, Ctdsp1, Kbtbd2, Cuedc2, Zfp217, Sqor, Maf, Septin8, Cep350, Adgrg1, Dmac2, Rundc1, Ssna1, Pbdc1, Vps18, Zfhx4, Clock, Plcd1, Tmem141,
Elac2, Mstn, Trim28, Uhmk1, Kat6a, Cebpz, Slc39a10, Nfkb1, Entr1, Tpx2, Ltv1, Slco5a1, Sec16a, Zfp664, Haus8l2, Itprid2, D3Z940_RAT, Vamp4, Ripor1, Jpt2, Actl6a, Arhgdib, Smarca4, C8h3orf18, C1h11orf98,
Tamm41, Slf2, Nr2c2ap, Cul4b, Nfs1, Cebpd, Eif2a, Clic2, Tigd4, Ankrd28, Ngly1, Golga7, Pnoc, P2ry2, Gne, Arpc2, Ttc3, Nans, Med30, Ephx1, Clint1, Ttc5, Lasp1, Cfap126, Pradc1,
Atp6v1h, Rab20, Arl3, Rbm10, Ddx24, Odf2l, Cdk12, Xpnpep3, Gmfg, Ethe1, Sec24c, Slc20a2, Nfrkb, Slfn2, Otud3, Iqub, Utp6, Vamp1, Slc30a5, Cep83, Pdcd6ip, Mme, Gtf2f1, Nsmaf, Lyrm4,
Kif13a, Ubqln4, Btbd6, Rab21, Mpzl1, Dram2, Chmp6, Zfp26, Nt5c3a, Hdac1, Egfr, Vma12, Sars2, Fam32a, Fbxo31, Mettl9, Def8, Nubpl, Ubqln1, Tmem248, Jmy, Fam219a, Focad, Slc35a1, Dus1l,
Tmcc2, Acox1, Ndst1, Hlf, Septin9, Ccdc80, Psmg2, Cep44, Sgce, C17h7orf25, Fbxw7, Tmem230, Sumo3, Dpy30, Wdr48, Rnf141, Arhgap31, Tmt1a, Tspan14, Ppih, Twnk, Mppe1, Ccdc32, Inpp4a, Irs2,
Vgll4, Snrpd1, Selenos, Sirt6, Jmjd1c, Me2, Cox10, Efcab14, Tm2d1, Atg12, Myo1b, Med20, Gkap1, Myef2, Map4k4, Sarnp, Zzef1, Tapbp, Gclc, Cavin3, Itpr2, Gpd1l, Hspbp1, Pnpla7, Usp16,
Ubtd1, Eif2d, Napb, Cept1, Tmx2, Pcgf3, R3hcc1l, Ubn1, Snrpd2, Sema6c, Rbm4, Zfp384, Polr3b, Tbc1d20, Ppfia1, Sec23a, Apex1, Med8, Trim5, Ostn, Tbcd, Ramac, Ankmy2, M0R701_RAT, Apba3,
Magix, Gps2, Atp1b4, Rnf167, Ncf1, Zbtb16, Ddx50, Sbds, Nup50, Uxs1, Hax1, Ppwd1, Mto1, Rab11fip2, Eps15, Timm29, Slc25a17, Polrmt, Sfxn5, Gnpda1, Appl1, Ilf2, Agps, Sln, Irf2,
Smarcc2, Numa1, Tnfrsf12a, Zfp282, Mark2, Tnfrsf21, Mcm7, Atpaf2, Mtm1, Slc38a10, Phf20, Phf20l1, Asb13, Mycbp2, Necap2, Lrrc40, Cyp2j4, Nedd4l, Xiap, Dzip3, Ghrl, Nono, Stk16, Serinc4, Fggy,
Pxk, Dnttip1, Tmco6, Gstm4, Cibar1, F1M265_RAT, Pop7, Aar2, Bmi1, Pes1, Srebf2, Zkscan1, Guf1, Atpsckmt, Mid1, Ss18, Foxk2, Zscan21, Ltn1, Erh, Rad17, Slc25a51, Pkd2, Mcc, Castor2,
Naa60, Memo1, Ldb1, Dph3, Ssbp2, Asb4, Mrpl22, Cln3, Lats1, Cant1, Znf740, Zfp451, Stk24, Crcp, Fastkd1, Serping1, Ctbs, Otub1, Pabpc1, Gamt, Elp5, Mtif2, Ttc39c, Btbd10, Add1,
Tfg, Pmm2, Trib2, Slc31a2, Cfap276, Napg, Tmtc4, Prpsap1, C11h3orf70, Ifitm3, Lcor, Atf7ip, Rnf122, Sec23b, Mta1, Marcks, Ubtd2, Col6a6, Anxa3, Mkks, Zfp518a, Cwf19l1, Plxnd1, Trappc5, Arln,
Lrrc41, Kiz, G6pc3, Top3b, Vcf1, Itsn1, Bet1, Mrps18c, Cdo1, Stmn1, Mreg, Dohh, Pwp2, Pbx1, Aff1, Eif4e3, Agpat1, Pias1, Cybb, Man1a1, Aifm1, Dipk1a, Olfml3, Me3, Fnta,
Mettl3, 2610008E11Rikl, Gpld1, Cep63, Prxl2a, Timm8a1, Zeb2, Rnf13, Slc39a13, Cyb5d1, Coil, Rcor1-2, Ntn4, Krabd3, Gab1, Anapc15, Ehhadh, Col18a1, Micu1, Pwwp2a, Ppif, Arid2, Asxl2, Fhl2, Lime1,
Atic, Vash2, Fhip2b, Zfp869, Sae1, Ep300, Snx12, Slc22a23, Otulin, Slc11a2, Ccnc, Hmgn3, Hikeshi, Urm1, Cdv3, Slc35e4, Birc2, Mul1, Ldhd, Tbccd1, Anxa7, Prorp, Endod1, Eif2ak2, Rnf38,
Ints6, Cd47, Nrip1, Zfp770, Smim19, Gatad2a, M0RDP8_RAT, Hnrnph2, Nup205, Fam53c, Emc4, Ccdc51, Ccnd1, Tfb2m, Pard3b, Eno1, Slf1, Gnpnat1, Rnf144b, Zmynd8, Wnk2, Hspa12b, Uchl5, Dexi, Gcsh,
Ptbp2, Pmvk, Tmem160, Tsc1, Cirbp, Pik3cd, Brd7, Cilk1, Ciao2b, Stub1, Rcbtb1, Mindy1, Islr, Nsd3, Pop4, Atox1, Srrt, Ncaph2, Txndc16, Tmem167b, Zfp462, Btbd9, Sc5d, Aagab, Gpn1,
M0RDV6_RAT, Vps36, Creld1, Ypel3, Coq6, Pitpnb, Plpp1, Nrp1, Rab3a, Nsd1, Ugdh, Cldnd1, Snx6, Tpra1, Rbm6, Dipk2a, Extl3, Nck1, Nosip, Cbx1, C1h6orf120, rCG_62717, Ddr2, Rad52, Rnd3,
Frmd6, Mier1, Hars1, F1LNG6_RAT, Hycc2, Rnf126, Hip1, Arhgap5, Pwp1, Nfyb, Bmal1, Cdc42bpa, Ube2z, Txnl4b, Sat2, Ndel1, Gtpbp1, Ccnyl1, RT1-CE10, Prrg1, Rnf181, Zbtb22, Mif4gd, Lin52, Prorsd1,
Hsf4, Zfp507, Hnrnpa0, Pgrmc1, Tbpl1, Csnk1g2, Npdc1, Lcorl, M0R6H0_RAT, Asph, Bex1, Jkamp, Ankfy1, Ddx54, Myct1, Myh10, Tmem131, Pard3, Zmym2, Ralgapa1, Oxnad1, Cpsf2, Ankrd49, Snd1, Myo1c,
C13h1orf74, Esco1, Etnk1, Fabp1, Dgcr6, Vipas39, Cwc27, Ccdc149, Ptk2, Tet2, Wdr45b, Rnf4, Polr3a, Mamstr, Yes1, Atxn1, F1LWK7_RAT, Get4, Foxo1, Ano10, Siah1, Chek1, Phlda3, Hs2st1, Ttc17,
Actr3b, Slc4a1ap, Chtop, Psip1, Dctn1, Ncstn, Tnpo2, Sugt1, Ttbk2, Wasf2, Ubp1, Atp6v0c, Mgat2, G4, Nr3c2, Sesn1, Medag, Manf, Mtrf1, Card19, Fibp, Nbeal1, Cog3, Hmox2, Rpl36,
Xrcc4, Abhd17b, Smarcad1, Syncrip, Scrn3, Tent4b, Nploc4, Slc25a36, Prpf18, Igdcc4, Ric8a, Adar, Kctd3, Capg, Nfe2l2, LOC108348302, Tmtc1, Thbs1, Tmbim1, Tppp, Man2b1, Arhgap17, Bltp3b, Rbm42, Pde4a,
Chmp5, Kif5a, Gemin5, Farp2, Ino80e, Zfp395, Ppig, Osgep, Stard3, Ptn, Thoc1, Mthfs, Plgrkt, Fbxl17, Lsm10, Ypel2, Rbmx, Sulf1, Rbbp4, Pdzd8, Ciapin1, Nit1, Abca2, Atp13a3, Lsg1,
Srp68, Ahcyl2, Acvr2a, Elf1, Rnf19b, Dcaf1, Haus3, Sbf2, Gigyf2, Bltp1, Ctnnd1, Elp2, Adgra3, Tmem87b, Ubxn4, Gtf2e1, Vps8, Tor1aip2-2, Sin3b, Smco1, Jag1, Aarsd1, Mgat1, Ufm1, Ttc39b,
Rftn1, Arhgef2, Erbin, Sacm1l, Bcap29, Hace1, Tial1, Cdc5l, Lyar, Glyr1, Strn, Mtmr1, Mdn1, Rcan2, Arfip1, Tprg1l, Zfp318, M6pr, Pank4, Zcchc8, Ssh2, Kitlg, Oma1, Nid2, Elmod2,
Cd48, Rb1, Tmed4, Timm50, Filip1, LOC500948, Eef1e1, Uri1, Tmem100, M0RAR2_RAT, Rab5c, Rbbp9, Polr2d, Tti1, Clk3, Cmtr2, Trex1, Ptpra, Pxmp4, Rabl3, Trmt10c, Gprc5c, Nop56, Taf10, Gde1,
Tmub1, Etv3, Ruvbl1, Plekha3, Tinagl1, Nfia, Zc3h8, Tbp, Nsmce1, Timcc, Usp31, Rarres2, Gsk3b, Czib, Apbb3, Tubgcp3, Pot1, Fhod3, Pigq, Sec61a2, Epc1, Ctss, Cdk5, Cfdp1, Zc3h13,
Gtf2e2, Chchd4, Ttll4, C1qb, Rab35, Myh3, Acbd6, Rps6ka5, Klf10, Galnt11, Sec24d, Ergic3, Dpm3, Cpox, Igf2r, Ttc9c, Dcaf13, Swt1, Vps11, Ctps1, Rpf1, Ptprs, Plekhj1, Sfswap, Sbno1,
Atp5f1d, Pigy, Cdyl, F7FKF2_RAT, Lrrfip1, Mprip, Cdpf1, Srcap, Abcb7, Atp8a1, Nr1h3, Zrsr2-ps1, Egfl7, Rap1gds1, Dlg1, Cblb, Pdcd2, Chd7, Vrk3, D3ZC89_RAT, Zfp710, Dnajb1, Slc2a12, Ubtf, Agpat3,
Ppp4c, Chchd7, Snap47, Nus1, Dusp10, Mrps11, Usp37, Mdp1, Gjc1, Drg1, Anapc7, Rnf216, Kmt5b, Tmem70, Grk2, Uprt, Socs6, LOC102555453-2, Fgfr1, LOC498759, Tada3, Sfr1, Fbxo7, Ms4a6bl1, Ssrp1,
Camsap1, Hibch, Rnf168, Gphn, Smc4, Aprt, Brix1, Eif2b2, Steap3, Usp21, LOC684762-5, Yju2, Mxd4, Arhgap10, Ckap5, Ddx20, Fcf1, Med4, Klhl34, Nt5e, Mlh1, Babam2, Tspo, Guk1, Acvr1,
Sp1, Pcsk6, Ccnk, Ago2, Ykt6, Akt1s1, C1qbp, Isy1, Fos, Socs2, Thnsl1, Tmem161a, Pex1, Sh3kbp1, Gtpbp4, Gtf2b, Dlc1, Taf11, Clpp, Tmem181, Hexb, Phldb1, St3gal1, Man2c1, Pgs1,
Wipi1, Dgkd, Vps29, Tmem65, Dnaja1, Tatdn3, Tut1, Dnajc10, H2ac20, Nipa1, Arnt, Tcf4, Tmem209, Mrs2, Maip1, Klhdc10, Prmt7, Bola1, Ctcf, Brf1, C1h19orf12, Slc35e3, Nrbp2, Tgfb2, Rhob,
Dnal1, Ebag9, Map2k6, Vps53, Nelfb, Wdr35, Skic3, Gtf2i, Edem3, Bod1l1, Tefm, Id3, Six4, Ubn2, Ak2, Fnip2, Zhx2, Tra2b, Ints6l, Chm, LOC102555217, Aif1l, Ctnna1, Papola, Tnfsf12,
Fbxo34, Phf7, Thoc2, Mrpl24, Fbxo21, Serpinb9, Aimp2, Il33, Mafb, Trim3, Tpst2, Sf3b5, Eif2b1, Prdx6, Faxdc2, Hsd17b8, Tjp1, Hnrnpm, Synj2bp, Niban1, Scamp2, Ahcyl1, Gtf3c3, Ggps1, Pus3,
Fam20c, Tbc1d17, Traf5, Rbm26, Snrpf, Emp1, Wdr74, Pick1, Tymp, Odc1, Malsu1, Fhip2a, Pip4k2c, Flot1, Adipoq, Nme3, Tecrl, Atg13, Abcb10, Stk17b, Eif2b5, Atp2a3, Ube2e2, Miga2, Per3,
Cdip1, Tcn2, Pknox2, Rnf169, Tpd52l2, Dpp3, Nt5c2, Cep68, Fbxo38, Nln, Snrnp70, Pdzd2, Sik3, Pkp4, Adprs, Diaph1, Lyrm2, Trim7, Smc1a, Ccar1, Stx17, Spata2, Riox2, Enpp3, Uck1,
Sipa1l2, Bex3, Lrpap1, Elk3, C1qtnf2, Fat1, Dnajc17, Pigc, Slc39a9, Slc35e1, Spg11, Rpp40, Skic8, LOC499843, Nphp1, Atxn7l3, Tor3a, C2h5orf22, Ufl1, Dock4, Washc3, Sec14l5, C16h19orf44, Raph1, Hdac4,
Rnf150, Sel1l, Ksr1, Ablim2, Pgpep1, Trim45, Bysl, Pkn1, Tnfrsf1a, Mau2, Mettl23, Cux1, Cep131, Zfp746, Agap1, Mpi, Msra, Tmbim4, Wdr82, Pdha1l1, Tmem161b, Eef1akmt2, Pycr2, Tm2d3, Lman1,
Vti1a, Xpnpep1, Acp2, Dbnl, Zdhhc1, D4A7L5_RAT, Pals1, Lrrc30, Zfp691, Ephb4, Zfyve19, Adamts1, Tenm3, Man2a2, Dnajc16, Pacs2, Zyx, Usp12, Brcc3, Tmem128, Sorbs1, Mpp7, Maoa, Gpbp1l1, Sat1,
Dmac2l, Map4k5, Adck1, Ints5, Snrpd3, Acyp1, Ctc1, Tfe3, Plekhm3, Mtx3, Zfp563, Heatr6, Q6TXE7_RAT, Vps26c, S100a4, Flad1, Glt8d1, Ankrd11, Sec24a, Nudt9, Mre11, Zfr, Gimap6, Msl3, Cert1,
Ank1, Sos1, Rnf166, Atm, Fzd4, Traf2, C7h8orf82, Dpp7, Ilkap, Cry1, Stk3, Sntb1, Morc3, Naa35, Stn1, Hnrnpul1, Slc4a2, Odf2, Mafk, Mlec, Heatr3, Cdk16, Rrp8, Plxdc2, Cd163,
Yod1, Ranbp1, Sema3b, Cp, Tor1aip2, Gsta1, Creb3l2, Man1a2, Leprot, Cbll1, Tasor2, Mrpl45, Bcl6, Per1

Genes annotated directly: confidence 4, BodyMap (14):
- mt-Co1 (cytochrome c oxidase I, mitochondrial)
- Acta1 (actin, alpha 1, skeletal muscle)
- Tnnt3 (troponin T3, fast skeletal type)
- mt-Co3 (cytochrome c oxidase III, mitochondrial)
- AY172581.19
- Ckm (creatine kinase, M-type)
- Atp2a1 (ATPase sarcoplasmic/endoplasmic reticulum Ca2+ transporting 1)
- Tnnc2 (troponin C2, fast skeletal type)
- Mb (myoglobin)
- AY172581.9
- mt-Co2 (cytochrome c oxidase II, mitochondrial)
- AY172581.24
- Myl1 (myosin, light chain 1)
- Myl11 (myosin light chain 11)

Genes annotated directly: confidence 0, BodyMap (3519):
Fchsd2, Mtss2, Galns, Fam241a, Atcay, Wwox, Ttpal, Ybey, M0R581_RAT, Ero1b, Sf3a2, Kcnrg, Lypd8l1, Itih4, Ift80, Kctd11, 6430548M08Rikl, Klhl5, Klhl36, Atf6b, Rbak, Zfp703, Rn50_10_0702.4, Smox, Mc2r,
Poc5, Cldn1, M0RDP3_RAT, Dnah5, Lrrc49, Lrfn4, Pcdh19, Zbtb21, Arvcf, Zfp521, Amh, D3ZV53_RAT, Eaf1, Rpap1, Adcy4, Slc22a18, LOC499573, Enpp1, Tesc, Lyl1, Gga2, Hectd4, Rnf215, Camkk2, Ttc39a,
Igfn1, Slc35d4, Fat4, Cit, Polr1f, Mlkl, Arhgap19, Zfp37, Jdp2, Per2, Lmf2, C6, Avil, Nup93, Atad5, Lrrc75a, Dedd2, Taf6l, Tcim, Mcrip1, Plekhh2, Cep57l1, Lrrc8d, Spidr, Cln6

Identifier: BTO:0000506
Parent terms: is a leg muscle; part of leg
